Organism: Mus musculus
Source: miEAA, GO Annotations indirect mature

microRNAs (11):
- mmu-miR-669m-5p
- mmu-miR-466l-5p
- mmu-miR-466j
- mmu-miR-466m-5p
- mmu-miR-30a-5p
- mmu-miR-30c-5p
- mmu-miR-466h-5p
- mmu-miR-466k
- mmu-miR-466n-5p
- mmu-miR-466i-5p
- mmu-miR-466d-5p

microRNA set: NEDD8 ligase activity (GO:0061663)
